Glyburide
Homo sapiens, Harmonizome dataset CTD Gene-Chemical Interactions

An N-sulfonylurea that is acetohexamide in which the acetyl group is replaced by a 2-(5-chloro-2-methoxybenzamido)ethyl group. (Chemical Entities of Biological Interest Ontology, CHEBI_5441)

Link: http://ctdbase.org/detail.go?type=chem&acc=D005905
Set type: chemical
Association: gene-chemical associations by manual literature curation
Measurement: association by literature curation

Genes (32):
- CASP3 (caspase 3)
- INS (insulin)
- KCNJ8 (potassium inwardly rectifying channel subfamily J member 8)
- SLC6A3 (solute carrier family 6 member 3)
- IL12B (interleukin 12B)
- ALB (albumin)
- MAPK3 (mitogen-activated protein kinase 3)
- ABCB11 (ATP binding cassette subfamily B member 11)
- NOS2 (nitric oxide synthase 2)
- ABCC1 (ATP binding cassette subfamily C member 1 (ABCC1 blood group))
- CFTR (CF transmembrane conductance regulator)
- IFNG (interferon gamma)
- XDH (xanthine dehydrogenase)
- IL6 (interleukin 6)
- CAT (catalase)
- KCNK18 (potassium two pore domain channel subfamily K member 18)
- SLCO2B1 (solute carrier organic anion transporter family member 2B1)
- TH (tyrosine hydroxylase)
- TNF (tumor necrosis factor)
- IRS1 (insulin receptor substrate 1)
- ABCC8 (ATP binding cassette subfamily C member 8)
- SLCO1B3 (solute carrier organic anion transporter family member 1B3)
- TRPM4 (transient receptor potential cation channel subfamily M member 4)
- IL1B (interleukin 1 beta)
- LYZ (lysozyme)
- KCNJ11 (potassium inwardly rectifying channel subfamily J member 11)
- AHR (aryl hydrocarbon receptor)
- MAPK1 (mitogen-activated protein kinase 1)
- APOA1 (apolipoprotein A1)
- SLCO1B1 (solute carrier organic anion transporter family member 1B1)
- KCNH2 (potassium voltage-gated channel subfamily H member 2)
- ABCC9 (ATP binding cassette subfamily C member 9)
